Familial isolated hypoparathyroidism due to impaired PTH secretion ORPHA:189466
Homo sapiens, Enrichr library Orphanet Augmented 2021

Set type: genes associated with a disease
Resource: http://www.orphadata.org/

Genes (102):
CLEC17A, LST1, ZNF101, CD3G, IKZF3, RASGRP4, ZC3H12D, IL12RB1, FFAR2, TNFSF8, CCR4, GFI1B, RIPOR2, MTCO2P33, PRAM1, CD300LD, LILRA5, CEACAM8, SPIB, GPR18, JAK3, BTLA, TLR10, KLRB1, NIBAN3,
SLAMF6, NLRP12, PADI4, IGSF6, ZBTB25, RHD, AIRE, SIGLEC10, SLA2, SLC24A4, SLFN12L, FCRL2, FCN1, OR52K1, SLC11A1, CCL5, ITK, LILRA2, CSF3R, PTH, SHISAL2A, SNX20, CD160, ARRDC5, CD28,
NMUR1, HELB, ZNF831, KLRG1, EPB42, SLC4A1, C5AR2, PEAK3, CTSW, CLEC2D, CNR2, APOBEC3A, TXK, MEFV, PARP15, LAT, ZBP1, CLEC4E, PYHIN1, BEND2, TTC16, NLRC3, MYO1F, CD226, SCML4,
CLEC4C, ACAP1, TNFSF14, HRH4, PPIAL4G, LY9, CXCR2, TRAF3IP3, SLC26A8, ARHGAP15, SNX29P2, CD6, FCRL1, PATL2, SCIMP, FCAR, SAMD3, BEST1, CD40LG, MDS2, FCRL3, OR10AA1P, ANKRD44, KLRD1, GNLY,
C16orf54, TBX21
